# PD224627

Organism: Homo sapiens
Source: Probes & Drugs

Targets (4):
- CTSL (cathepsin L): covalent
- CTSB (cathepsin B): covalent
- CTSK (cathepsin K): covalent; biochemical pActivity 6.6
- CTSS (cathepsin S): covalent; biochemical pActivity 5.1
